Gene list: Thyrotoxic Periodic Paralysis
Species: Homo sapiens
Database: Harmonizome dataset DisGeNET Gene-Disease Associations
Description: Thyrotoxic periodic paralysis (TPP) is a rare neurological disease characterized by recurrent episodes of paralysis and hypokalemia during a thyrotoxic state. (Orphanet Rare Disease Ontology, Orphanet_79102)
Link: https://www.disgenet.org/browser/0/1/0/C0268446
Set type: disease
Association: gene-disease associations curated from genetic association studies
Measurement: genetic association by data aggregation from genome-wide association and other genetic association studies

Genes (14):
- AAMDC (adipogenesis associated Mth938 domain containing)
- ABCC8 (ATP binding cassette subfamily C member 8)
- ADRB2 (adrenoceptor beta 2)
- ATP1B4 (ATPase Na+/K+ transporting family member beta 4)
- CACNA1S (calcium voltage-gated channel subunit alpha1 S)
- DCHS2 (dachsous cadherin-related 2)
- GABRA3 (gamma-aminobutyric acid type A receptor subunit alpha3)
- HLA-A (major histocompatibility complex, class I, A)
- HLA-DQA1 (major histocompatibility complex, class II, DQ alpha 1)
- KCNE3 (potassium voltage-gated channel subfamily E regulatory subunit 3)
- KCNJ18 (potassium inwardly rectifying channel subfamily J member 18)
- KCNJ2 (potassium inwardly rectifying channel subfamily J member 2)
- SCN4A (sodium voltage-gated channel alpha subunit 4)
- TNS3 (tensin 3)
